Organism: Drosophila melanogaster
Source: FlyBase phenotype annotations (phenotypic class, or the anatomical structure affected)

Genes whose perturbation gives this phenotype (1):
- numb (numb): numb<1> PMID:9428422

Phenotype: abdominal 5 dorsal adult muscle precursor cell
Any abdominal dorsal adult muscle precursor cell (FBbt:00003235) that is part of some abdominal segment 5 (FBbt:00000026).
Identifier: FBbt:00003240
Synonyms: dorsal adult muscle precursor cluster abdominal 5
Parent terms: is a abdominal dorsal adult muscle precursor cell; part of abdominal segment 5
